Organism: Mus musculus
Source: Alliance of Genome Resources curated wild-type expression
Aspect: anatomical structure

Genes expressed here (1):
- Ano5 (anoctamin 5): (TS28, immunohistochemistry) PMID:17418107

Further genes annotated to more specific terms (1):
- Chrdl2 (chordin-like 2)

Structure: cartilaginous joint
Identifier: EMAPA:36581
Parent terms: is a skeletal joint
Child terms with annotated genes: costo-chondral joint (1)
